Organism: Homo sapiens
Source: Enrichr library Orphanet Augmented 2021
Set type: genes associated with a disease
Resource: http://www.orphadata.org/

Genes (103):
ZNF280C, NUP188, NUP155, WRN, INCENP, HSP90AB1, SMARCAD1, HNRNPU, ZMYM4, WDHD1, ERCC6L, INTS2, SMC3, ANKRD17, UBAP2L, POM121, ZFP69B, CPAP, BMS1, PALB2, CKAP5, PRPF8, FANCM, NAT10, CAPRIN1,
C5orf34, CDC7, POLA1, ATAD2, R3HDM1, GCM2, GTF3C4, CKAP2, SUPT16H, POLR3A, GEMIN5, IPO9, NOLC1, RAD54L, CSE1L, TAF2, DHX9, MDC1, NCAPG2, HEATR1, TRRAP, NCAPD3, PUS7, LARP1, FUBP3,
NFXL1, NUP153, TCERG1, SCAF4, CIP2A, RAD54B, SMC1A, MED1, BAZ1B, PARG, DROSHA, DCAF17, QSER1, CNOT6, MEN1, NUCLEOLIN, MSH6, HUWE1, EIF3A, GMPS, NAF1, XPO5, PARP1, MTHFD1L, CAD,
FOXO3B, PMS2, SAP130, PHF6, PAXIP1, NUP160, PRRC2C, NUP205, PRKDC, NAA15, SMARCC1, OTUD6B, YLPM1, TXLNG, PPAT, SNRNP200, DDX46, CDC73, NKRF, RPRD2, GSTCD, DNMT1, ZNF138, POM121C, XPOT,
MSH2, LARS1, ANAPC1

Set: Familial isolated hyperparathyroidism ORPHA:99879
